Organism: Mus musculus
Source: Gene Ontology annotations
Aspect: biological process
Evidence codes: ISO sequence orthology

Genes annotated directly (1):
- Aif1 (allograft inflammatory factor 1): involved in, ISO

GO term: positive regulation of muscle hyperplasia
Any process that activates or increases the frequency, rate or extent of muscle hyperplasia.
Identifier: GO:0014739
Parent terms: is a regulation of muscle hyperplasia; is a positive regulation of muscle adaptation
Regulates: positively regulates muscle hyperplasia
